combined oxidative phosphorylation deficiency 35
Mus musculus, Alliance of Genome Resources disease annotations

A combined oxidative phosphorylation deficiency characterized by global developmental delay with intellectual disability, microcephaly, and early-onset seizures that has material basis in homozygous or compound heterozygous mutation in the TRIT1 gene on chromosome 1p34.2.

Identifier: DOID:0111464
Synonyms: COXPD35; TRIT1 DEFICIENCY; TRIT1-RELATED CONDITION
Parent terms: is a autosomal recessive disease; is a combined oxidative phosphorylation deficiency
Evidence codes: IEA electronic annotation

Associated genes (1):
- Trit1 (tRNA isopentenyltransferase 1): implicated via orthology, IEA based on MOD5 (Sce), TRIT1 (Hsa)
